Organism: Homo sapiens
Source: miEAA, NPInter mature

microRNAs (174):
hsa-miR-203a-3p, hsa-miR-548g-3p, hsa-miR-1200, hsa-miR-593-3p, hsa-miR-595, hsa-miR-580-3p, hsa-miR-3157-5p, hsa-miR-33a-3p, hsa-miR-522-3p, hsa-miR-557, hsa-miR-922, hsa-miR-92a-2-5p, hsa-miR-942-5p, hsa-miR-527, hsa-miR-300, hsa-miR-1324, hsa-miR-222-3p, hsa-miR-558, hsa-miR-15b-3p, hsa-miR-194-5p, hsa-miR-138-2-3p, hsa-miR-616-3p, hsa-miR-641, hsa-miR-509-3p, hsa-miR-34c-3p,
hsa-miR-16-1-3p, hsa-miR-184, hsa-miR-1284, hsa-miR-10a-3p, hsa-miR-1305, hsa-miR-508-3p, hsa-miR-188-3p, hsa-miR-374a-3p, hsa-miR-381-3p, hsa-miR-503-5p, hsa-miR-577, hsa-miR-4269, hsa-miR-6838-5p, hsa-miR-607, hsa-miR-488-3p, hsa-miR-548d-3p, hsa-miR-548o-3p, hsa-miR-154-3p, hsa-miR-4303, hsa-miR-32-3p, hsa-miR-7-2-3p, hsa-miR-29a-3p, hsa-miR-1224-3p, hsa-miR-3120-3p, hsa-miR-337-3p,
hsa-miR-7-1-3p, hsa-miR-449b-3p, hsa-miR-651-5p, hsa-miR-448, hsa-miR-4265, hsa-miR-380-3p, hsa-miR-1258, hsa-miR-3148, hsa-miR-105-3p, hsa-miR-338-3p, hsa-miR-34b-3p, hsa-miR-15a-3p, hsa-miR-943, hsa-miR-3144-3p, hsa-miR-548n, hsa-miR-1323, hsa-miR-140-3p, hsa-miR-590-3p, hsa-miR-29c-3p, hsa-miR-424-3p, hsa-miR-507, hsa-miR-541-3p, hsa-miR-369-3p, hsa-miR-19b-2-5p, hsa-miR-195-3p,
hsa-miR-889-3p, hsa-miR-606, hsa-miR-518a-3p, hsa-miR-301b-3p, hsa-miR-183-3p, hsa-miR-921, hsa-miR-1283, hsa-miR-4322, hsa-miR-569, hsa-miR-186-3p, hsa-miR-4310, hsa-miR-376c-3p, hsa-miR-3202, hsa-miR-335-3p, hsa-miR-548p, hsa-miR-124-3p, hsa-miR-654-3p, hsa-miR-181c-3p, hsa-miR-646, hsa-miR-2278, hsa-miR-4271, hsa-miR-1252-5p, hsa-miR-4261, hsa-miR-548t-5p, hsa-miR-19b-1-5p,
hsa-miR-3183, hsa-miR-374b-3p, hsa-miR-382-3p, hsa-miR-520d-3p, hsa-miR-501-3p, hsa-miR-29b-2-5p, hsa-miR-9-3p, hsa-miR-103b, hsa-miR-126-3p, hsa-miR-524-3p, hsa-miR-133a-3p, hsa-miR-3140-3p, hsa-miR-362-3p, hsa-miR-548l, hsa-miR-224-3p, hsa-miR-549a-3p, hsa-miR-410-3p, hsa-miR-3166, hsa-miR-3117-3p, hsa-miR-155-3p, hsa-miR-10b-3p, hsa-miR-497-3p, hsa-miR-4296, hsa-miR-3163, hsa-miR-520h,
hsa-miR-648, hsa-miR-450b-3p, hsa-miR-16-2-3p, hsa-miR-1179, hsa-miR-302c-3p, hsa-miR-373-3p, hsa-miR-340-3p, hsa-miR-3145-3p, hsa-miR-107, hsa-miR-103a-2-5p, hsa-miR-301a-3p, hsa-miR-495-3p, hsa-miR-548x-3p, hsa-miR-3121-3p, hsa-miR-1260a, hsa-miR-656-3p, hsa-miR-22-3p, hsa-miR-302a-3p, hsa-miR-19a-3p, hsa-miR-554, hsa-miR-221-3p, hsa-miR-3154, hsa-miR-494-3p, hsa-miR-500a-3p, hsa-miR-4327,
hsa-miR-4282, hsa-miR-485-3p, hsa-miR-509-3-5p, hsa-miR-506-3p, hsa-miR-4307, hsa-miR-3065-3p, hsa-miR-149-3p, hsa-miR-133b, hsa-miR-505-3p, hsa-miR-136-3p, hsa-miR-129-2-3p, hsa-miR-1261, hsa-miR-520g-3p, hsa-miR-570-3p, hsa-miR-197-3p, hsa-miR-145-3p, hsa-miR-298, hsa-miR-199b-3p, hsa-miR-500b-5p, hsa-miR-182-3p, hsa-miR-548c-3p, hsa-miR-551b-3p, hsa-miR-1260b, hsa-miR-208b-3p

microRNA set: KIF21A
